# Pyruvate Dehydrogenase Phosphatase Deficiency

Organism: Homo sapiens
Source: Rat Genome Database disease ontology annotations
Evidence codes: EXP inferred from experiment; IAGP association of genotype and phenotype

Genes annotated directly (2):
- PDHB (pyruvate dehydrogenase E1 subunit beta): IAGP from ClinVar; IAGP from ClinVar PMID:18164639; IAGP from ClinVar PMID:21914562; 2 more
- PDP1 (pyruvate dehydrogenase phosphatase catalytic subunit 1): EXP from CTD; IAGP from ClinVar; IAGP from OMIM; 2 more

Identifier: DOID:9005740
Synonyms: Lactic acidemia with pyruvate dehydrogenase phosphatase deficiency; PDHPD; PDP1-RELATED CONDITION
Parent terms: is a lactic acidosis
